Organism: Rattus norvegicus
Source: Rat Genome Database disease ontology annotations
Evidence codes: ISO sequence orthology

Genes annotated directly (1):
- Pex13 (peroxisomal biogenesis factor 13): ISO from OMIM; ISO from ClinVar PMID:10332040

Disease: peroxisome biogenesis disorder 11B
A peroxisomal biogenesis disorder that is characterized by the overlapping phenotypes of neonatal adrenoleukodystrophy and infantile Refsum disease and that has material basis in homozygous mutation in the PEX13 gene on chromosome 2p15.
Identifier: DOID:0081439
Synonyms: PBD11B
Parent terms: is a autosomal recessive disease; is a peroxisomal biogenesis disorder
